# A3/Kawakami

Organism: Homo sapiens
Source: Enrichr library DepMap WG CRISPR Screens Broad CellLines 2019
Set type: genes whose CRISPR knockout reduces the fitness of a cancer cell line
Resource: https://depmap.org/

Genes (511):
MRPL46, NGLY1, MBNL1, VPS52, CCDC144A, CDH5, ZC3H13, RRAGA, TIGD1, CRYGB, SPNS1, FLVCR1, STK11, KMT2D, DPF2, TYW1B, HNRNPA1L2, DNAJC13, SLC25A22, SLX1A, OSBP, MAF1, TREML2, ATIC, BRAP,
OGDH, MAPK3, OR6C6, PA2G4, SPATS1, SLC16A11, HK2, TOMM70, RAD1, PRKAG1, IL6ST, CKS2, NSUN4, DET1, ZPBP2, DDI2, ACD, C16orf86, P3H4, ABT1, KLF7, GON7, MCRS1, PCGF6, PEF1,
AREL1, AKR7A3, RPUSD4, SMCHD1, MRPS2, UXS1, NBPF15, SET, TM2D3, UBE3D, H2BC12, SLBP, SEPHS1, PAICS, ANKRD31, PI4KB, ELOVL1, TIPRL, WDTC1, MTERF4, CEP135, ASCL5, LGALS14, LENG1, WASF2,
ARID1A, USP4, GATC, TEAD3, PDCL, ZNF511, GPATCH3, CHCHD3, L3MBTL2, RAD54L, VPS16, PSAT1, RPUSD3, RBX1, CPAMD8, MRPS28, APC, MAD2L1BP, ACSL3, POM121C, HNRNPCL1, TFG, TMEM87A, RIF1, SNX32,
SUDS3, TBP, UQCC2, CD2BP2, PABIR1, KRT17, MTRF1, TMEM11, MRPL24, TSC2, INO80B, DBI, FOXK1, GTF3C3, TANGO2, TRNP1, PPCDC, LYRM2, MTFMT, PRSS50, BPTF, MRPL30, DACT3, SPTSSA, WASHC2C,
NCOA5, CTBP2, C1orf74, PPP1R3E, NDUFAF7, F12, CAMLG, WASHC4, MTG1, ZFP57, GPR137, ARHGEF11, ZNF281, NFATC2IP, SOX15, TAF12, NDUFV2, ATPAF1, COX19, FDX2, MED25, PBLD, VPS54, DPH2, ARHGAP11B,
ZNF638, KPNA2, FASTKD4, TBL1XR1, EP300, IDH3A, COX10, CCNC, LURAP1, CHTOP, RBM18, MRPL51, FUBP1, LRIF1, DNMT1, PCSK9, TMEM183A, ZFP36L2, RNF181, NCOR1, TSC22D2, MRPL37, HACD2, GPS2, RMND5A,
ABCG1, MEMO1, AKIRIN1, SLC71A2, RAB10, TROAP, PDIK1L, DHX29, ADK, GABPB1, UBE2J2, GLRX3, RAB18, PRLHR, GPHRA, PAK2, MARCKSL1, SLC33A1, NOA1, OR3A3, DPH1, KRTAP10-3, CLCC1, CAND1, ANKRD17,
CKS1B, CRTC1, PSMB10, ATP5MC1, EIF2AK4, PDPR, ZFAND5, HNRNPD, UGT1A6, IRF4, CD7, SOCS3, NFIA, NDUFB9, UBE2G2, H3C1, KLHDC8A, MON2, PPIAL4D, PHAF1, MIGA2, ARID3B, RPL26L1, RNASEH2A, IFT80,
MPC2, POTEM, KMT2E, TRIT1, TM7SF2, DPPA5, NDUFA10, MRPL1, YPEL1, UQCR10, MED24, CBLN1, SRRD, CRK, SLAMF1, TRIP13, OR4N2, NFYA, PRAMEF5, RPL35A, GRHPR, DSCC1, LIN54, TMEM167A, PEX7,
CYB5B, ALDOC, ATP6V0E1, ARF6, PPIP5K2, ESPN, PTAR1, DEPDC1, EIPR1, HS6ST1, LTAP1, EXTL1, ANP32A, RBM15, RFK, LTB4R2, WDR59, NDUFS1, ARID4B, PMM2, COP1, IFNLR1, PFDN4, FTH1, RBM27,
ALG12, MPV17L2, WARS2, STK40, RPL22L1, EFR3A, UMPS, ARHGAP9, VPS39, SLC71A1, C19orf25, FURIN, LCE1E, PHF2, TRIB1, SAMD4A, YIPF5, TUBA4A, NUP37, COX18, ATP5F1A, IER3IP1, AHCYL1, TGFBRAP1, TFB1M,
BRAT1, RBSN, MBD3L2, UBIAD1, DUSP3, NGFR, COA3, ZNF469, GSTP1, TVP23C, FEM1A, CEP97, FGG, ATXN7L3, IHO1, LIG3, CDYL, SHC1, MDC1, PTPRU, COXFA4, LIMS1, IPO5, AGO3, COG7,
MRPL44, LPAR2, ROCK1, MEX3A, USH1G, PTPN1, SPOCD1, UBALD2, ACTA1, MRM2, ENSA, BTF3, DHRS4L2, CORO1A, ZNF506, NDUFS8, MED15, ZNF335, TUBA1A, SIVA1, DDX39B, DROSHA, TMEM127, PAGR1, HNRNPA2B1,
CARS2, UCHL5, CCDC144NL, ATPAF2, MGAT1, MICOS13, PDGFRA, USE1, CUL7, REXO2, CHKA, MARCHF4, SAMD4B, TMEM69, MARCHF5, SELENOI, FRG2C, TRUB2, OR4A47, WDR54, SPAG5, COX11, ELOF1, PGM3, TMEM242,
KRT18, TM2D2, TAF5L, LTBP3, ZNF646, ECT2L, NDUFB7, ZSWIM8, JAK1, RAB7A, VCPIP1, CDK2AP2, FAR1, PTCD1, SPTLC2, CCDC74B, SSB, MAP2K7, SLC16A5, ALG6, GPAA1, PPME1, ATP5PB, SERF2, OST4,
COA5, ANKRD11, SPATA21, BRD2, CIP2A, ADSS2, GIGYF2, PFAS, FOXRED1, FOXO1, IWS1, PPP1R14B, RAB11A, CEP68, SAP130, CCNE1, DDX39A, FLII, PRODH, CEP152, ADNP, RBFA, NDUFC1, SLC2A1, CS,
MLH1, SPAG4, POLE4, NDUFAF1, VPS4A, AMBRA1, RHPN1, MTERF3, BCCIP, TOX4, GFPT1, CBFB, ING2, MLX, GOLGA2, ZC3H4, PCDHB15, AJM1, EPC1, MDM2, TMEM97, FIS1, SLC31A1, EEF1AKMT3, CCND3,
ACAD9, PDHB, DAZAP1, USP48, NDUFC2, MIB1, HES1, CELSR3, NDUFA5, MOK, SLC1A5, SYVN1, UAP1, ALAS1, CYP26A1, SLC20A1, ARHGAP11A, KNTC1, ZNF606, FBXO47, DDN, CYP4X1, IQCN, SCO1, MEN1,
GCSH, RBM4, RHBDF1, MRPS15, SNRPB2, MRGPRX3, ECSIT, POC1A, PRDM1, YWHAZ, CENPP, TULP1, SNAP29, UCN, VPS45, FPGS, SLC22A17, MBD6, CSDE1, H3-5, CRYBA4, ZNF367, H2BC21, ARHGAP23, TSSK3,
MTX2, DLD, GNPNAT1, ATP1B3, FCGR1BP, AAAS, VTI1B, DNAJA1, H2BC18, ARID2, PEDS1
